Relations of Homo sapiens STX5 in MSigDB transcription factor motif sets, through Pathway Commons

STX5 has its expression controlled by ATF3; ATF6; E4F1; ELF1; ELK1; ETS1; ETS2; ETV4; FOXF2; FOXJ1; FOXJ2; HNF1A; LEF1; MAZ; MYOD1; PAX2; SMAD1; SMAD4; SP1; TFDP1; ZEB1.